# stress fiber

Organism: Sus scrofa
Source: Gene Ontology annotations
Aspect: cellular component
Evidence codes: IBA biological aspect of ancestor; IEA electronic annotation; ISS sequence or structural similarity

A contractile actin filament bundle that consists of short actin filaments with alternating polarity, cross-linked by alpha-actinin and possibly other actin bundling proteins, and with myosin present in a periodic distribution along the fiber.

Genes annotated directly (4):
- ACTA1 (actin alpha 1, skeletal muscle): located in, ISS
- GAS2L1 (growth arrest specific 2 like 1): colocalizes with, ISS; IBA | located in, IEA
- GAS2L2 (growth arrest specific 2 like 2): colocalizes with, IBA | located in, IEA
- XIRP2 (xin actin binding repeat containing 2): colocalizes with, IBA; IEA

Genes annotated directly: located in, IEA (23):
AFAP1 CNN2 CORO1B DCTN4 DST EVL FERMT2 LIMA1 LUZP1 MST1R MYH9 NEBL PALLD PGM5 PPP1R12A PPP1R12B PPP1R12C SEPTIN7 SEPTIN9 SH2B2 SHROOM4 SIPA1L3 VANGL2

Genes annotated directly: colocalizes with, IEA (4):
- FHOD1 (formin homology 2 domain containing 1)
- MICALL2 (MICAL like 2)
- TEK (TEK receptor tyrosine kinase)
- TLNRD1 (talin rod domain containing 1)

Genes annotated directly: is active in, IBA (8):
PDLIM1, MYL9, A0A8W4FN58, PDLIM2, PDLIM5, PDLIM3, TRIP6, LIMCH1

Genes annotated directly: is active in, IBA | located in, IEA (10):
ABLIM1, ABLIM3, DAAM1, FAM3D, FBLIM1, MYLK, PDLIM4, PDLIM7, SYNPO2, ZYX

Identifier: GO:0001725
Synonyms: stress fibre
Parent terms: is a actomyosin; is a contractile actin filament bundle
